Organism: Saccharomyces cerevisiae S288C
Source: Saccharomyces Genome Database phenotype annotations

Genes whose perturbation gives this phenotype (1):
- DAL4 (allantoin permease): unspecified, classical genetics PMID:385448

Phenotype: chemical compound accumulation: absent (allantoin)
Parent terms: is a chemical compound accumulation: absent
